Rana grylio virus: curated Gene Ontology annotations
Source: UniProt-GOA
Evidence codes: IDA direct assay

host cell endoplasmic reticulum (cellular component, GO:0044165)
- ORF2L (Myristylated membrane protein): part of, IDA PMID:24356204
